SREBF2 (sterol regulatory element binding transcription factor 2)
Homo sapiens, ChEA3 tissue library, colon

Content: genes co-expressed with the factor in samples of this tissue

Co-expressed genes (300):
PTPRF, NHSL3, TMEM94, MINK1, DAB2IP, DNM2, CLSTN1, SLC22A23, IGSF3, MAST2, ADCY6, LLGL2, LRP5, MMP15, PIK3C2B, PLXNB2, MYH14, SEMA4G, GGT7, TJP3, BRPF3, DTX4, ITPR3, PFKL, PACSIN2,
MGAT4B, AP2A2, DOT1L, GAK, PLCD3, CDC42BPG, CAPN1, PLEKHG6, TRAK1, INF2, ABCC3, ACVR1B, IHH, GBF1, PLEKHA6, ST14, AKAP1, GBA2, SLC9A1, BAZ2A, LSS, ACSS2, MYO7B, CAPN5, CTNND1,
RGP1, KIAA1671, MYO18A, IGSF9, SLC25A23, NECTIN1, TOX3, PCDH1, HNF4A, GSE1, CGN, CANT1, SCNN1A, NFE2L1, CNNM4, CAMSAP3, PLXNB1, SPINT1, TRPM4, NOL4L, RAPGEFL1, DDR1, MAPK3, DHCR24, HCN3,
ARHGEF10L, TPCN1, FAM171A1, MATCAP1, PTK6, SMPD3, DGCR2, MYO1D, SLC6A8, CARD10, ATP1A1, BAG6, FOXP4, ABR, HOOK2, PLEKHA7, PGAP6, MICAL3, PLEKHH1, CC2D1A, KHNYN, ZBTB7B, ARHGEF5, EPS8L2, DAGLA,
MVD, GNA11, JUP, TGOLN2, PSKH1, MAPK13, CNOT12, ARHGEF16, MTMR11, PIGZ, KCNK5, SHROOM1, CORO1B, PLXNA2, ESRP2, DCAF7, CAPN15, RUSF1, HECTD3, LSR, ERBB2, GRAMD4, GALNT12, SDF4, MT-CYB,
PC, PROB1, MLXIP, VIPR1, PDE8A, ZFYVE28, ZFYVE27, SRCAP, MYO1C, RNPEP, SHROOM2, SPINT2, USH1C, MEGF8, MARCKSL1, ZNF395, FZD5, NRARP, HDAC6, SRC, ITGB4, TEP1, SLC44A4, DGKQ, CTDSP2,
TMEM63B, MT-ND4, CPNE2, FLII, CLCN2, TOM1L2, WNK4, WSCD1, ERGIC1, SACK1E, SRRM2, SLC12A7, MGLL, PRR15, CKB, GPR107, SCAP, PLCD1, NR2F6, VILL, BICDL2, FAM234A, TBC1D9B, ANKRD9, SLC6A7,
RETSAT, INAVA, CDC42EP4, AP3D1, SGK2, TSPAN15, HSD11B2, AOC1, CAPN2, REPIN1, GOLM1, TM9SF4, NR1I2, MED12, OSBPL7, CHMP4B, RABL6, CACFD1, PITPNM3, PHYKPL, SMG5, DUSP8, SEC16A, EPHA10, TSPAN3,
TPRN, TMEM184A, SLC25A1, KRT19, INPP5J, CLDN7, PADI2, FGFR3, CFL1, ARHGEF11, SLC38A10, CRAT, MISP, RAB5B, SIPA1L3, GTPBP2, ZNF219, TMEM164, SPACA4, ESRRA, PAK4, PLCB3, TFCP2L1, CDC50B, KLC4,
ATP2A2, MT-CO1, LENG8, ARHGAP27, ANKRD52, PGAP4, CPT1A, SREBF1, PAPSS2, PITPNM1, COBL, CORO2A, REXO1, MIGA2, ELF3, DCTN2, SLC67A1, PRKCZ, HEPH, TRAF4, PLA2G4F, ANXA11, CABIN1, MYO15B, NEO1,
DOCK6, ATG9A, CDKN2B, MST1R, NCOR2, FZR1, PREP, CUL7, BCAR1, ANO9, SMARCA4, B4GALNT3, ELF4, CSNK1D, SLC35D2, ERBB3, LGALS4, EPS8L3, GNB1, PCNX3, CA12, WASF2, CKMT1A, SYT7, WWP2,
SOWAHB, DGAT1, AMN, AUTS2, KIAA2013, PNPLA2, MT-CO3, PAQR8, ABO, CLDN3, ESPN, ULK3, VIL1, CEP170B, TSC2, KIF13B, CLDN4, ZFAND3, LDHD, AHCYL2, VDR, NCOA6, CPSF1, ARHGAP44, RAVER2
